col7a1
Homo sapiens, Harmonizome dataset GeneRIF Biological Term Annotations

collagen, type VII, alpha 1. This gene encodes the alpha chain of type VII collagen. The type VII collagen fibril, composed of three identical alpha collagen chains, is restricted to the basement zone beneath stratified squamous epithelia. It functions as an anchoring fibril between the external epithelia and the underlying stroma. Mutations in this gene are associated with all forms of dystrophic epidermolysis bullosa. In the absence of mutations, however, an acquired form of this disease can result from an autoimmune response made to type VII collagen. [provided by RefSeq, Jul 2008] (NCBI Entrez Gene Database, 1294)

Set type: biological term
Association: gene-biological term associations from literature-supported statements describing functions of genes
Measurement: association by literature curation

Genes (10):
- COL1A1 (collagen type I alpha 1 chain)
- COL7A1 (collagen type VII alpha 1 chain)
- FLG (filaggrin)
- IL1B (interleukin 1 beta)
- ITGB3 (integrin subunit beta 3)
- LAMB3 (laminin subunit beta 3)
- SLCO1B3 (solute carrier organic anion transporter family member 1B3)
- TGFB1 (transforming growth factor beta 1)
- TNF (tumor necrosis factor)
- VCAN (versican)
